# 3-demethylubiquinol 3-O-methyltransferase activity

Organism: Homo sapiens
Source: Gene Ontology annotations
Aspect: molecular function
Evidence codes: IBA biological aspect of ancestor; IDA direct assay; IEA electronic annotation; NAS non-traceable author statement; TAS traceable author statement

Catalysis of the reaction: a 3-demethylubiquinol + S-adenosyl-L-methionine = a ubiquinol + S-adenosyl-L-homocysteine + H+.

Genes annotated directly (1):
- COQ3 (coenzyme Q3, methyltransferase): enables, IDA PMID:10777520; TAS; IEA; IBA

Complexes and other annotated entities (1):
- CoQ biosynthetic complex: enables, NAS PMID:28927698

Identifier: GO:0061542
Synonyms: 3-demethylubiquinol-n 3-O-methyltransferase activity
Parent terms: is a O-methyltransferase activity; is a S-adenosylmethionine-dependent methyltransferase activity
